Organism: Homo sapiens
Source: ChEA3 tissue library, cervix
Content: genes co-expressed with the factor in samples of this tissue

Co-expressed genes (300):
AL133475.1, DUTP3, OR5L1, PPP1R26P2, RP11-1396O13.13, RP11-193H5.9, RP11-404J24.1, RP11-8L8.1, RP6-166C19.16, ELOCP24, NENFP3, MED13P1, SNX19P1, RP5-947P14.2, RP11-79C6.1, AC079150.2, MTCO3P16, OC90, FXYD6P3, OR10G6, PTF1A, ABHD17AP9, AGGF1P4, AL050303.12, AP006288.1,
BNIP3P6, CH17-184J24.5, CH17-60O17.4, CTD-2579N5.4, DEFB110, EI24P1, ELL2P4, FAM218BP, FTLP16, GSTA12P, GZMOP, HNRNPDP2, JCHAINP1, IGLVIV-53, IL25, KIR3DL1, KRTAP10-11, KRTAP8-1, MARK2P10, MRPL57P6, MS4A13, MTCO3P41, MTND4LP31, MTND4P18, NANOGP3,
OR10R3P, OR4A3P, OR4A45P, OR4A5, OR4A50P, OR4C13, OR4K5, OR4R2P, OR51N1P, OR52E1, OR5AK3P, OR5D17P, OR5F1, OR5I1, OR5M13P, OR9K2, PHB1P14, RARRES2P3, RARRES2P7, RP1-21P18.1, RP1-57E3.1, RP11-104C4.2, RP11-167P23.2, RP11-179G8.1, RP11-192B18.1,
RP11-21C4.5, RP11-272M24.2, RP11-313I2.6, RP11-321E2.11, RP11-323K10.1, RP11-338N12.1, RP11-368M16.8, RP11-390F10.3, RP11-408E1.1, RP11-40H19.1, RP11-497J7.1, RP11-541H12.1, RP11-560L11.1, RP11-569H17.1, RP11-56P9.6, RP11-56P9.8, RP11-622J9.1, RP11-707M1.9, RP11-93B21.1, RP11-97F8.1, RP13-147D17.1, RP3-364H10.1, RP3-437C15.2, RP3-491M17.1, RP4-801G22.2,
RP5-926E3.1, RP6-60B16.1, RPEP5, RPS14P7, TRAV8-7, TRIM51CP, UBA52P9, UBE2V1P11, VN1R33P, VN1R68P, AARS1P1, ABC12-47043100G14.2, ABC9-43961700F1.1, ABCB10P1, ABHD17AP8, AC002127.2, AC004386.3, AC004866.1, AC005042.1, AC005176.3, AC005357.1, AC005626.3, AC006070.12, AC006133.3, AC006133.7,
AC006328.1, AC006335.10, AC006335.6, AC006366.3, AC006390.4, AC006445.1, AC006499.9, AC006987.5, AC006989.2, AC007115.3, AC007274.2, AC007274.5, AC007322.1, AC007322.3, AC007322.5, AC007322.7, AC007742.3, AC007967.3, AC007967.4, AC008173.1, AC008622.1, AC008641.1, AC008746.10, AC008984.5, AC009121.1,
AC009161.1, AC009237.13, LINC03052, AC009237.4, AC009237.5, AC009237.6, AC009491.1, AC009491.2, AC009494.3, AC009892.2, AC009892.5, AC009892.9, AC009947.2, AC009965.1, AC010086.5, AC010141.1, AC010141.4, AC010141.6, AC010141.8, AC010153.3, AC010518.2, AC010518.3, AC010655.1, AC010731.6, AC011233.2,
AC011380.1, AC011998.2, AC012005.2, AC012075.1, AC012363.1, AC013269.5, AC013442.1, AC016694.2, AC016734.1, AC016907.2, AC016991.1, AC017019.1, AC018880.2, AC018892.8, AC018902.1, AC019185.3, AC022210.1, AC023128.2, AC023274.4, AC023274.6, AC024361.1, AC026449.1, AC037482.2, AC053503.2, AC055866.1,
AC062016.1, AC063956.1, AC063956.2, AC068135.1, AC068287.1, AC069499.1, AC073130.2, AC078899.4, AC079767.3, AC083939.1, AC084121.14, AC087499.8, AC087651.1, AC087651.2, AC091069.1, AC091304.1, AC092421.1, AC092601.1, AC092628.3, AC097463.2, AC098784.1, AC103563.2, AC103563.6, AC104389.1, AC104389.2,
AC104581.1, AC105009.1, AC106883.1, AC114755.2, AC126407.1, AC127391.3, AC133104.2, AC136896.2, AC151960.1, ACTR3BP1, ACTR3BP6, AE000659.41, AE000660.21, AF196972.10, AF228730.13, AF254982.2, AGGF1P5, AGGF1P6, AGKP1, AL049872.1, AL135842.1, AL138751.1, AL158839.1, AL162426.1, AL356135.1,
AL645922.1, ALDH7A1P3, ALDH7A1P4, AMELY, AP000244.11, AP000350.8, AP000435.3, AP000457.2, AP000567.27, AP001506.1, AP001888.1, APOBEC3AP1, ARAFP1, ARAFP3, ARL2BPP8, ARSDP1, ARSFP1, ATG4AP1, ATP5F1AP8, ATP5F1EP1, ATP5MGP5, ATP6V0E1P4, AZU1P1, BNIP3P18, BNIP3P2,
BNIP3P23, BNIP3P31, BNIP3P34, BPY2, BPY2B, BPY2C, BPY2DP, BRK1P2, LINC02914, C1QL1P1, CDRT15P5, C2orf69P3, C2orf69P4, CDRT15P2, CDX4, CDY1, CDY10P, CDY11P, CDY12P, CDY13P, CDY14P, CDY15P, CDY17P, CDY18P, CDY19P

Transcription factor: GSX1 (GS homeobox 1)
